Organism: Danio rerio
Source: Gene Ontology annotations
Aspect: biological process
Evidence codes: IEA electronic annotation

Genes annotated directly (3):
- erbb4b (erb-b2 receptor tyrosine kinase 4b): involved in, IEA
- erbb4a (erb-b2 receptor tyrosine kinase 4a): involved in, IEA
- si:ch73-383l1.1 (si:ch73-383l1.1): involved in, IEA

Further genes annotated to more specific terms (14):
abl2, bcar3, btc, cpne3, epgn, erbb3a, garem1, nrg1, nrg3a, ptk2ba, sack1a, socs5b, src, tgfa

GO term: ERBB signaling pathway
The series of molecular signals initiated by binding of a ligand to a member of the ERBB family of receptor tyrosine kinases on the surface of a cell, and ending with the regulation of a downstream cellular process, e.g. transcription.
Identifier: GO:0038127
Synonyms: EGF receptor family signaling pathway; ErbB signaling; ERBB signalling pathway
Parent terms: is a cell surface receptor protein tyrosine kinase signaling pathway
Child terms with annotated genes: epidermal growth factor receptor signaling pathway (12); ERBB2 signaling pathway (2); ERBB3 signaling pathway (1); ERBB4 signaling pathway (2)
